miR-26b
Homo sapiens, miRecords validated targets

Validated targets (1):
- SERBP1 (SERPINE1 mRNA binding protein 1): PMID 17637574
